Organism: Homo sapiens
Source: miEAA, GO Annotations indirect mature

microRNAs (263):
hsa-miR-548aw, hsa-miR-516a-3p, hsa-miR-99a-3p, hsa-miR-4307, hsa-miR-411-5p, hsa-miR-30c-5p, hsa-miR-1910-3p, hsa-miR-548aq-5p, hsa-miR-4649-3p, hsa-miR-627-3p, hsa-miR-8068, hsa-miR-642a-5p, hsa-miR-6791-3p, hsa-miR-4295, hsa-miR-6874-5p, hsa-miR-34c-3p, hsa-miR-4284, hsa-miR-548j-5p, hsa-miR-122b-3p, hsa-miR-6511a-5p, hsa-miR-4723-5p, hsa-miR-595, hsa-miR-375-3p, hsa-miR-6807-5p, hsa-miR-335-3p,
hsa-miR-6889-3p, hsa-miR-5694, hsa-miR-99b-3p, hsa-miR-618, hsa-miR-7160-5p, hsa-miR-6747-3p, hsa-miR-5196-5p, hsa-miR-5698, hsa-miR-6808-5p, hsa-miR-5695, hsa-miR-6795-5p, hsa-miR-516b-3p, hsa-miR-769-5p, hsa-miR-3180-5p, hsa-miR-377-5p, hsa-miR-6884-5p, hsa-miR-4446-5p, hsa-miR-3175, hsa-miR-124-3p, hsa-miR-6500-5p, hsa-miR-4257, hsa-miR-7977, hsa-miR-2467-3p, hsa-miR-548h-5p, hsa-miR-3612,
hsa-miR-1200, hsa-miR-6893-5p, hsa-miR-27b-3p, hsa-miR-19a-3p, hsa-miR-508-5p, hsa-miR-4465, hsa-miR-6849-3p, hsa-miR-204-3p, hsa-miR-548b-5p, hsa-miR-6130, hsa-miR-7111-5p, hsa-miR-519b-3p, hsa-miR-1976, hsa-miR-3925-5p, hsa-miR-5006-3p, hsa-miR-548as-5p, hsa-miR-6873-5p, hsa-miR-548ab, hsa-miR-4474-3p, hsa-miR-519a-3p, hsa-miR-454-3p, hsa-miR-6760-5p, hsa-miR-766-3p, hsa-miR-219b-3p, hsa-miR-6887-5p,
hsa-miR-3190-5p, hsa-miR-324-5p, hsa-miR-205-3p, hsa-miR-1227-3p, hsa-miR-21-5p, hsa-miR-7162-5p, hsa-miR-6720-5p, hsa-miR-548ae-5p, hsa-miR-3942-3p, hsa-miR-301b-3p, hsa-miR-3910, hsa-miR-34a-5p, hsa-miR-4722-5p, hsa-miR-6127, hsa-miR-33a-3p, hsa-miR-548i, hsa-miR-3975, hsa-miR-548a-5p, hsa-miR-548y, hsa-miR-2113, hsa-miR-6815-3p, hsa-miR-3680-5p, hsa-miR-548ak, hsa-miR-505-3p, hsa-miR-373-3p,
hsa-miR-3124-3p, hsa-miR-8085, hsa-miR-548d-5p, hsa-miR-3714, hsa-miR-1-3p, hsa-miR-548q, hsa-miR-23a-5p, hsa-miR-2115-5p, hsa-miR-6769a-5p, hsa-miR-4761-5p, hsa-miR-6736-3p, hsa-miR-6727-3p, hsa-miR-1233-3p, hsa-miR-6516-5p, hsa-miR-188-5p, hsa-miR-21-3p, hsa-miR-6133, hsa-miR-605-5p, hsa-miR-525-5p, hsa-miR-6731-5p, hsa-miR-6746-5p, hsa-miR-6780b-5p, hsa-miR-1296-3p, hsa-miR-3919, hsa-miR-3929,
hsa-miR-182-5p, hsa-miR-1468-3p, hsa-miR-513a-5p, hsa-miR-331-3p, hsa-miR-6796-3p, hsa-miR-203b-3p, hsa-miR-660-3p, hsa-let-7b-5p, hsa-miR-1292-5p, hsa-miR-455-3p, hsa-miR-6074, hsa-miR-6840-3p, hsa-miR-19b-3p, hsa-miR-17-3p, hsa-miR-548c-5p, hsa-miR-548x-5p, hsa-miR-548aj-5p, hsa-miR-506-3p, hsa-miR-548an, hsa-miR-5696, hsa-miR-5588-3p, hsa-miR-4747-5p, hsa-miR-2110, hsa-miR-215-5p, hsa-miR-559,
hsa-miR-216a-3p, hsa-miR-6771-5p, hsa-miR-548ar-5p, hsa-miR-548am-5p, hsa-miR-3681-3p, hsa-miR-548o-5p, hsa-miR-23b-5p, hsa-miR-548au-5p, hsa-miR-301a-3p, hsa-miR-192-5p, hsa-miR-664b-3p, hsa-miR-4722-3p, hsa-miR-7158-3p, hsa-miR-4279, hsa-miR-548bb-5p, hsa-miR-15a-5p, hsa-miR-130a-3p, hsa-miR-6077, hsa-miR-6870-5p, hsa-miR-877-3p, hsa-miR-7153-3p, hsa-miR-193b-3p, hsa-miR-4306, hsa-miR-4725-3p, hsa-miR-185-5p,
hsa-miR-5582-5p, hsa-miR-2114-5p, hsa-miR-498-5p, hsa-miR-4745-5p, hsa-miR-383-5p, hsa-miR-6829-3p, hsa-miR-2053, hsa-miR-187-5p, hsa-miR-6129, hsa-miR-4695-5p, hsa-miR-520a-5p, hsa-miR-6870-3p, hsa-miR-4478, hsa-miR-24-3p, hsa-miR-6821-5p, hsa-miR-18a-5p, hsa-miR-4803, hsa-miR-361-5p, hsa-miR-155-5p, hsa-miR-4793-3p, hsa-miR-6748-5p, hsa-miR-579-3p, hsa-miR-3926, hsa-miR-548s, hsa-miR-210-3p,
hsa-miR-1225-3p, hsa-miR-128-3p, hsa-miR-4510, hsa-miR-6086, hsa-miR-4768-3p, hsa-miR-485-5p, hsa-miR-20b-3p, hsa-miR-548ay-5p, hsa-miR-4729, hsa-miR-548n, hsa-miR-383-3p, hsa-miR-519c-3p, hsa-miR-6866-3p, hsa-miR-26a-5p, hsa-miR-4324, hsa-miR-1297, hsa-let-7d-5p, hsa-miR-374b-5p, hsa-miR-491-5p, hsa-miR-25-3p, hsa-miR-650, hsa-miR-6869-5p, hsa-miR-759, hsa-miR-615-3p, hsa-miR-196a-5p,
hsa-miR-1253, hsa-miR-27a-3p, hsa-miR-130b-5p, hsa-miR-891a-3p, hsa-miR-4633-3p, hsa-miR-548f-5p, hsa-miR-302f, hsa-miR-18a-3p, hsa-miR-335-5p, hsa-miR-3691-3p, hsa-miR-6499-3p, hsa-miR-26b-5p, hsa-miR-30a-5p, hsa-miR-544b, hsa-miR-376c-3p, hsa-miR-1827, hsa-miR-7703, hsa-miR-6512-3p, hsa-miR-6769b-5p, hsa-miR-940, hsa-miR-3666, hsa-miR-4252, hsa-miR-484, hsa-miR-4756-3p, hsa-miR-6512-5p,
hsa-miR-450a-1-3p, hsa-miR-4481, hsa-miR-4271, hsa-miR-548ad-5p, hsa-miR-5697, hsa-miR-665, hsa-miR-548ap-5p, hsa-miR-4755-5p, hsa-miR-548w, hsa-miR-4644, hsa-miR-130b-3p, hsa-miR-548g-5p, hsa-miR-4999-3p

microRNA set: mitotic intra-S DNA damage checkpoint signaling (GO:0031573)
